# Distal ulnar hypoplasia

Organism: Homo sapiens
Source: Human Phenotype Ontology gene annotations

Underdevelopment of the distal portion of the ulna.

Genes with this phenotype in their diseases (1):
- SCARF2 (scavenger receptor class F member 2): van den Ende-Gupta syndrome (OMIM:600920, 2/2)

Identifier: HP:0005033
Synonyms: Distal shortening of ulna; Hypoplastic distal ulna
Parent terms: is a Hypoplasia of the ulna
